FOXF1 (forkhead box F1)
Homo sapiens, ChEA3 tissue library, fibroblast

Content: genes co-expressed with the factor in samples of this tissue

Co-expressed genes (300):
TMEM51, NSMCE1, SLC35D1, PCF11, IHO1, AC005176.2, LTB4R2, EI24, PPP1R14D, NDUFA7, RP11-691N7.6, TM9SF1, RHOG, DGKA, NSUN3, ABCG5, PMPCA, FITM2, RP11-568K15.1, ALDH16A1, SPDYE10, SLC27A5, MTERF4, ELOVL5, TEX11,
RP11-455G16.1, NISCH, RP11-198M15.1, CDH7, TSEN2, RP11-157G21.2, HNRNPA3P5, TRIM56, QPCTL, RPL30P14, RPL30P15, TCEA2, AP006285.1, AP006285.2, FBXL18, TMEM213, SPDYE9, SAG, CRTC1, DYDC1, MAU2, JAKMIP3, SPDYE11, FLJ42102, CCZ1,
PDCD6IPP2, TMPRSS4, ELF3, RP11-864N7.2, AGMAT, MTND4P30, MFAP1, ADAM1B, PRR13, PIGG, KLB, TMC4, RP4-701O16.5, ARHGAP17, ECHDC2, SYTL3, C1orf210, UBAC2, TPSB2, SOCS7, RPS23P7, TPTE2P1, FAM86EP, TLR5, SULT2A1,
TCF21, RP11-169L17.3, ABCC4, RETREG2, TBX2, VIPR2, CIBAR1P2, ZSCAN20, NECAP2, ZNF432, HGF, SHKBP1, SCN1A, GPN2, AL354828.2, RP11-680E19.1, SLC13A4, ANKS3, BEX3, PELO, AC009302.2, ITGB1BP1, WDR83OS, CORO6, CWC25,
RP11-358L22.2, FOXL1, APOA2, SGF29, CCNQ, BCLAF3, TTF1, ZNF629, FASTKD5, IRS1, PITX1, ZNF430, VN1R1, PDE5A, CTD-3105H18.14, RP11-331G2.6, KBTBD3, MLXIPL, MTCO1P2, AMY2B, CHRM2, WFDC1, SIRPB2, DNAH5, COL4A5,
THSD4, PLA2G2C, LPAR1, AKR1A1, RSBN1, ZNRF1, MTCO1P22, GTF2IP11, MCAM, ZNF155, GPR155, DENND2A, KIAA0586, ADH4, ARF1, SLC36A3, TRPA1, NME4, TBXAS1, PHLDA1, PLAU, GNRHR2, CYP8B1, SYNGR1, RNF181,
MYLK, DLL4, SLITRK6, TMED4, GSTM1, SCARF1, BDKRB1, PLAT, HIPK2, MRPS17, LRRC37A5P, GBP6, FANCF, RIPOR3, GPR37, WRAP73, CYP3A43, CTD-2192J16.22, BOLA3, LYPD1, DDX43P3, LRP11, AKIRIN2, LAT, KLHL5,
NPAP1P3, MRPL53, RCBTB2, RELN, RBM43, NR2F1, KCNF1, SOX6, FSD1L, PDLIM1, COLEC10, RASSF2, HSPA4L, ZNF747, TUBA1A, RP11-507M3.1, CYP4F11, NSG1, TNFRSF19, WFS1, ARAP2, NALF1, STAP2, ELFN2, SLC19A4P,
SPTLC2, TLCD3B, EYA4, SFT2D3, CEACAM19, PHKG2, ODAPH, RTL8C, ME1, OR7H2P, SLC60A1, FSAF1, TMEM176A, ISCA2, F2R, ECHDC1, CA14, BDKRB2, SGIP1, APH1B, SETD1A, F3, HBBP1, PEDS1, RTL8B,
RP11-461G12.2, CSDC2, CTC-260F20.3, QSOX1, HSCB, ZNF799, RP11-849H4.2, STK16, CIB1, FKBP7, TRAM1L1, ZNF74, ETS2, TALDO1, IL4R, EXD3, ZCCHC17, RBM23, TRAJ29, LRRC36, RP11-730A19.5, TBX6, ATF1, ADAM32, C10orf55,
LRRC17, CKAP4, PIGR, SH3BGRL3, LY9, IGFBP5, CD82, CADM1, LAMP3, METTL2B, TEK, ANO4, WLS, AL353898.1, PTN, PCDHA9, GRK5, PHPT1, NCMAP, NAIF1, MYLK3, MED17, BMP4, RUVBL2, RP11-44D5.1,
RP11-478H13.4, OR10Q1, HTN1, CLPP, PHF6, CMB9-22P13.1, IGKV2D-40, HYI, INAVA, AC000111.5, P3H2, FBXO3, RNF7, VWA5A, IGHV4OR15-8, IGLVI-42, MCTP2, IGHV3OR16-9, IGHV3OR16-8, SERINC2, HLA-DRB9, HOXB6, RP11-241N4.2, PSTPIP2, IGHV3-50
